Disease: Duchenne muscular dystrophy
Species: Saccharomyces cerevisiae S288C
Database: Alliance of Genome Resources disease annotations
Description: A muscular dystrophy that has material basis in X-linked mutations in the DMD gene found on the X chromosome. It is characterized by rapidly progressing muscle weakness and muscle atrophy initially involving the lower extremities and eventually affecting the whole body. It affects males whereas females can be carriers. The symptoms start before the age of six and may appear at infancy.
Identifier: DOID:11723
Synonyms: childhood pseudohypertrophic muscular dystrophy; DMD; Duchenne and Becker muscular dystrophy; Duchenne-Becker muscular dystrophy; Duchenne type progressive muscular dystrophy; DYSTROPHINOPATHIES
Parent terms: is a X-linked recessive disease; is a muscular dystrophy
Evidence codes: IEA electronic annotation

Associated genes (1):
- CCH1 (calcium channel protein CCH1): implicated via orthology, IEA based on egl-19 (Cel)
